Organism: Homo sapiens
Source: miEAA, GO Annotations indirect mature

microRNAs (1379):
hsa-let-7a-2-3p, hsa-let-7a-3p, hsa-let-7a-5p, hsa-let-7b-3p, hsa-let-7b-5p, hsa-let-7c-3p, hsa-let-7c-5p, hsa-let-7d-5p, hsa-let-7e-5p, hsa-let-7f-1-3p, hsa-let-7f-5p, hsa-let-7g-3p, hsa-let-7g-5p, hsa-let-7i-5p, hsa-miR-1-3p, hsa-miR-100-3p, hsa-miR-100-5p, hsa-miR-101-3p, hsa-miR-101-5p, hsa-miR-103a-2-5p, hsa-miR-103a-3p, hsa-miR-103b, hsa-miR-105-5p, hsa-miR-106a-5p, hsa-miR-106b-3p,
hsa-miR-106b-5p, hsa-miR-107, hsa-miR-10a-5p, hsa-miR-10b-5p, hsa-miR-1178-3p, hsa-miR-1180-3p, hsa-miR-1180-5p, hsa-miR-1181, hsa-miR-1183, hsa-miR-1184, hsa-miR-1199-5p, hsa-miR-1203, hsa-miR-1205, hsa-miR-1206, hsa-miR-1224-3p, hsa-miR-1224-5p, hsa-miR-1225-3p, hsa-miR-1226-3p, hsa-miR-1227-3p, hsa-miR-1229-3p, hsa-miR-1229-5p, hsa-miR-122b-3p, hsa-miR-122b-5p, hsa-miR-1233-5p, hsa-miR-1234-3p,
hsa-miR-1236-3p, hsa-miR-1237-3p, hsa-miR-124-3p, hsa-miR-124-5p, hsa-miR-1244, hsa-miR-1245b-3p, hsa-miR-1247-3p, hsa-miR-1248, hsa-miR-1249-5p, hsa-miR-1250-3p, hsa-miR-1250-5p, hsa-miR-1252-3p, hsa-miR-1253, hsa-miR-1255a, hsa-miR-1255b-2-3p, hsa-miR-1255b-5p, hsa-miR-1256, hsa-miR-1257, hsa-miR-1258, hsa-miR-125a-3p, hsa-miR-125a-5p, hsa-miR-125b-2-3p, hsa-miR-125b-5p, hsa-miR-126-3p, hsa-miR-1260a,
hsa-miR-1260b, hsa-miR-1267, hsa-miR-1271-5p, hsa-miR-1273h-5p, hsa-miR-1275, hsa-miR-1276, hsa-miR-1277-5p, hsa-miR-1279, hsa-miR-128-1-5p, hsa-miR-128-3p, hsa-miR-1281, hsa-miR-1285-3p, hsa-miR-1285-5p, hsa-miR-1288-5p, hsa-miR-1289, hsa-miR-129-1-3p, hsa-miR-129-2-3p, hsa-miR-129-5p, hsa-miR-1292-3p, hsa-miR-1293, hsa-miR-1294, hsa-miR-1296-3p, hsa-miR-1296-5p, hsa-miR-1297, hsa-miR-1298-3p,
hsa-miR-1301-3p, hsa-miR-1303, hsa-miR-1304-3p, hsa-miR-1305, hsa-miR-1306-5p, hsa-miR-130a-3p, hsa-miR-130a-5p, hsa-miR-130b-3p, hsa-miR-130b-5p, hsa-miR-132-3p, hsa-miR-1321, hsa-miR-133a-3p, hsa-miR-133b, hsa-miR-134-3p, hsa-miR-1343-3p, hsa-miR-1343-5p, hsa-miR-135a-5p, hsa-miR-135b-5p, hsa-miR-137-3p, hsa-miR-138-2-3p, hsa-miR-138-5p, hsa-miR-139-3p, hsa-miR-139-5p, hsa-miR-140-3p, hsa-miR-140-5p,
hsa-miR-141-3p, hsa-miR-141-5p, hsa-miR-142-3p, hsa-miR-142-5p, hsa-miR-143-3p, hsa-miR-143-5p, hsa-miR-144-3p, hsa-miR-145-5p, hsa-miR-1468-3p, hsa-miR-1468-5p, hsa-miR-147a, hsa-miR-148a-3p, hsa-miR-148b-3p, hsa-miR-148b-5p, hsa-miR-149-3p, hsa-miR-149-5p, hsa-miR-150-5p, hsa-miR-151a-3p, hsa-miR-152-3p, hsa-miR-153-5p, hsa-miR-154-3p, hsa-miR-155-5p, hsa-miR-1587, hsa-miR-15a-5p, hsa-miR-15b-5p,
hsa-miR-16-2-3p, hsa-miR-16-5p, hsa-miR-17-3p, hsa-miR-17-5p, hsa-miR-181a-5p, hsa-miR-181b-2-3p, hsa-miR-181b-3p, hsa-miR-181b-5p, hsa-miR-181c-5p, hsa-miR-181d-5p, hsa-miR-182-5p, hsa-miR-1825, hsa-miR-1827, hsa-miR-183-3p, hsa-miR-184, hsa-miR-185-3p, hsa-miR-185-5p, hsa-miR-186-3p, hsa-miR-186-5p, hsa-miR-187-5p, hsa-miR-188-3p, hsa-miR-188-5p, hsa-miR-18a-3p, hsa-miR-18a-5p, hsa-miR-18b-3p,
hsa-miR-1909-3p, hsa-miR-190a-3p, hsa-miR-191-5p, hsa-miR-1910-3p, hsa-miR-1913, hsa-miR-1914-3p, hsa-miR-1914-5p, hsa-miR-1915-3p, hsa-miR-192-3p, hsa-miR-192-5p, hsa-miR-193b-3p, hsa-miR-193b-5p, hsa-miR-194-3p, hsa-miR-194-5p, hsa-miR-195-3p, hsa-miR-195-5p, hsa-miR-196a-3p, hsa-miR-196a-5p, hsa-miR-196b-5p, hsa-miR-197-3p, hsa-miR-197-5p, hsa-miR-1976, hsa-miR-198, hsa-miR-199a-3p, hsa-miR-199a-5p,
hsa-miR-199b-5p, hsa-miR-19a-3p, hsa-miR-19b-3p, hsa-miR-200a-3p, hsa-miR-200b-3p, hsa-miR-200c-3p, hsa-miR-200c-5p, hsa-miR-202-3p, hsa-miR-202-5p, hsa-miR-203a-3p, hsa-miR-203a-5p, hsa-miR-203b-3p, hsa-miR-204-3p, hsa-miR-204-5p, hsa-miR-205-3p, hsa-miR-205-5p, hsa-miR-2054, hsa-miR-206, hsa-miR-208a-5p, hsa-miR-208b-5p, hsa-miR-20a-3p, hsa-miR-20a-5p, hsa-miR-20b-3p, hsa-miR-20b-5p, hsa-miR-21-3p,
hsa-miR-21-5p, hsa-miR-210-3p, hsa-miR-2110, hsa-miR-2113, hsa-miR-2114-5p, hsa-miR-2116-5p, hsa-miR-212-3p, hsa-miR-214-5p, hsa-miR-215-5p, hsa-miR-216a-3p, hsa-miR-216b-3p, hsa-miR-216b-5p, hsa-miR-217-5p, hsa-miR-218-5p, hsa-miR-219a-1-3p, hsa-miR-219b-3p, hsa-miR-22-3p, hsa-miR-22-5p, hsa-miR-221-3p, hsa-miR-221-5p, hsa-miR-222-3p, hsa-miR-223-3p, hsa-miR-224-3p, hsa-miR-224-5p, hsa-miR-2276-5p,
hsa-miR-2355-5p, hsa-miR-2392, hsa-miR-23a-3p, hsa-miR-23a-5p, hsa-miR-23b-3p, hsa-miR-23b-5p, hsa-miR-23c, hsa-miR-24-3p, hsa-miR-2467-3p, hsa-miR-25-3p, hsa-miR-25-5p, hsa-miR-2681-3p, hsa-miR-2681-5p, hsa-miR-2682-3p, hsa-miR-26a-1-3p, hsa-miR-26a-5p, hsa-miR-26b-5p, hsa-miR-27a-3p, hsa-miR-27a-5p, hsa-miR-27b-3p, hsa-miR-27b-5p, hsa-miR-28-5p, hsa-miR-2909, hsa-miR-296-3p, hsa-miR-297,
hsa-miR-298, hsa-miR-299-3p, hsa-miR-29a-3p, hsa-miR-29a-5p, hsa-miR-29b-1-5p, hsa-miR-29b-2-5p, hsa-miR-29b-3p, hsa-miR-29c-3p, hsa-miR-300, hsa-miR-301a-3p, hsa-miR-301b-3p, hsa-miR-302a-3p, hsa-miR-302a-5p, hsa-miR-302b-3p, hsa-miR-302b-5p, hsa-miR-302c-3p, hsa-miR-302c-5p, hsa-miR-302d-3p, hsa-miR-302d-5p, hsa-miR-302e, hsa-miR-302f, hsa-miR-3064-3p, hsa-miR-3065-3p, hsa-miR-3065-5p, hsa-miR-3074-5p,
hsa-miR-30a-3p, hsa-miR-30a-5p, hsa-miR-30b-3p, hsa-miR-30b-5p, hsa-miR-30c-1-3p, hsa-miR-30c-2-3p, hsa-miR-30c-5p, hsa-miR-30d-3p, hsa-miR-30d-5p, hsa-miR-30e-3p, hsa-miR-30e-5p, hsa-miR-31-3p, hsa-miR-31-5p, hsa-miR-3115, hsa-miR-3117-5p, hsa-miR-3119, hsa-miR-3120-3p, hsa-miR-3120-5p, hsa-miR-3121-5p, hsa-miR-3122, hsa-miR-3123, hsa-miR-3124-3p, hsa-miR-3125, hsa-miR-3126-3p, hsa-miR-3126-5p,
hsa-miR-3127-3p, hsa-miR-3127-5p, hsa-miR-3128, hsa-miR-3132, hsa-miR-3133, hsa-miR-3139, hsa-miR-3144-5p, hsa-miR-3148, hsa-miR-3149, hsa-miR-3150a-3p, hsa-miR-3150b-3p, hsa-miR-3151-5p, hsa-miR-3153, hsa-miR-3154, hsa-miR-3156-3p, hsa-miR-3156-5p, hsa-miR-3157-5p, hsa-miR-3158-5p, hsa-miR-3159, hsa-miR-3161, hsa-miR-3163, hsa-miR-3164, hsa-miR-3165, hsa-miR-3170, hsa-miR-3173-3p,
hsa-miR-3175, hsa-miR-3176, hsa-miR-3177-5p, hsa-miR-3182, hsa-miR-3184-5p, hsa-miR-3185, hsa-miR-3187-3p, hsa-miR-3187-5p, hsa-miR-3190-3p, hsa-miR-3190-5p, hsa-miR-3191-3p, hsa-miR-3191-5p, hsa-miR-3192-5p, hsa-miR-3194-3p, hsa-miR-3198, hsa-miR-3199, hsa-miR-32-3p, hsa-miR-32-5p, hsa-miR-3200-5p, hsa-miR-320a-3p, hsa-miR-323a-3p, hsa-miR-323a-5p, hsa-miR-324-3p, hsa-miR-324-5p, hsa-miR-326,
hsa-miR-328-3p, hsa-miR-328-5p, hsa-miR-329-3p, hsa-miR-330-3p, hsa-miR-330-5p, hsa-miR-331-3p, hsa-miR-331-5p, hsa-miR-335-3p, hsa-miR-335-5p, hsa-miR-337-3p, hsa-miR-338-5p, hsa-miR-339-5p, hsa-miR-33a-3p, hsa-miR-33a-5p, hsa-miR-33b-5p, hsa-miR-340-3p, hsa-miR-340-5p, hsa-miR-342-3p, hsa-miR-345-3p, hsa-miR-34a-3p, hsa-miR-34a-5p, hsa-miR-34b-3p, hsa-miR-34c-5p, hsa-miR-3529-3p, hsa-miR-3606-3p,
hsa-miR-3609, hsa-miR-361-3p, hsa-miR-361-5p, hsa-miR-3612, hsa-miR-3613-3p, hsa-miR-3614-5p, hsa-miR-3616-3p, hsa-miR-3616-5p, hsa-miR-3617-5p, hsa-miR-362-3p, hsa-miR-3620-3p, hsa-miR-3620-5p, hsa-miR-3622b-5p, hsa-miR-363-3p, hsa-miR-363-5p, hsa-miR-3646, hsa-miR-3650, hsa-miR-3651, hsa-miR-3654, hsa-miR-3658, hsa-miR-365a-3p, hsa-miR-365a-5p, hsa-miR-365b-3p, hsa-miR-365b-5p, hsa-miR-3662,
hsa-miR-3663-3p, hsa-miR-3663-5p, hsa-miR-3664-3p, hsa-miR-3665, hsa-miR-3666, hsa-miR-3667-3p, hsa-miR-3667-5p, hsa-miR-367-3p, hsa-miR-367-5p, hsa-miR-3671, hsa-miR-3672, hsa-miR-3675-3p, hsa-miR-3675-5p, hsa-miR-3678-3p, hsa-miR-3679-3p, hsa-miR-3681-3p, hsa-miR-3681-5p, hsa-miR-3682-3p, hsa-miR-3684, hsa-miR-3685, hsa-miR-3688-3p, hsa-miR-3689a-3p, hsa-miR-3689b-3p, hsa-miR-3689c, hsa-miR-3689d,
hsa-miR-369-3p, hsa-miR-370-5p, hsa-miR-371a-5p, hsa-miR-371b-3p, hsa-miR-371b-5p, hsa-miR-372-3p, hsa-miR-372-5p, hsa-miR-373-3p, hsa-miR-373-5p, hsa-miR-374a-3p, hsa-miR-374a-5p, hsa-miR-374b-3p, hsa-miR-374b-5p, hsa-miR-374c-5p, hsa-miR-375-3p, hsa-miR-376a-2-5p, hsa-miR-376a-3p, hsa-miR-376b-3p, hsa-miR-377-3p, hsa-miR-377-5p, hsa-miR-378a-3p, hsa-miR-378a-5p, hsa-miR-378b, hsa-miR-378c, hsa-miR-378d,
hsa-miR-378e, hsa-miR-378f, hsa-miR-378g, hsa-miR-378h, hsa-miR-378i, hsa-miR-378j, hsa-miR-381-3p, hsa-miR-382-3p, hsa-miR-383-3p, hsa-miR-383-5p, hsa-miR-384, hsa-miR-3910, hsa-miR-3911, hsa-miR-3913-5p, hsa-miR-3916, hsa-miR-3918, hsa-miR-3921, hsa-miR-3922-3p, hsa-miR-3922-5p, hsa-miR-3924, hsa-miR-3925-5p, hsa-miR-3926, hsa-miR-3927-3p, hsa-miR-3927-5p, hsa-miR-3929,
hsa-miR-3934-3p, hsa-miR-3934-5p, hsa-miR-3935, hsa-miR-3936, hsa-miR-3940-5p, hsa-miR-3941, hsa-miR-3942-3p, hsa-miR-3943, hsa-miR-3974, hsa-miR-3977, hsa-miR-3978, hsa-miR-409-3p, hsa-miR-409-5p, hsa-miR-410-3p, hsa-miR-410-5p, hsa-miR-411-5p, hsa-miR-412-3p, hsa-miR-421, hsa-miR-422a, hsa-miR-423-3p, hsa-miR-423-5p, hsa-miR-424-5p, hsa-miR-425-5p, hsa-miR-4251, hsa-miR-4252,
hsa-miR-4256, hsa-miR-4257, hsa-miR-4261, hsa-miR-4262, hsa-miR-4264, hsa-miR-4266, hsa-miR-4267, hsa-miR-4268, hsa-miR-4270, hsa-miR-4271, hsa-miR-4272, hsa-miR-4273, hsa-miR-4274, hsa-miR-4276, hsa-miR-4278, hsa-miR-4279, hsa-miR-4281, hsa-miR-4282, hsa-miR-4284, hsa-miR-4286, hsa-miR-4291, hsa-miR-4292, hsa-miR-4294, hsa-miR-4295, hsa-miR-4300,
hsa-miR-4301, hsa-miR-4302, hsa-miR-4303, hsa-miR-4305, hsa-miR-4306, hsa-miR-4307, hsa-miR-4309, hsa-miR-4310, hsa-miR-4311, hsa-miR-4312, hsa-miR-4314, hsa-miR-4316, hsa-miR-4318, hsa-miR-4319, hsa-miR-432-3p, hsa-miR-4323, hsa-miR-4324, hsa-miR-4325, hsa-miR-4328, hsa-miR-4420, hsa-miR-4423-5p, hsa-miR-4424, hsa-miR-4426, hsa-miR-4428, hsa-miR-4432,
hsa-miR-4433a-3p, hsa-miR-4433b-3p, hsa-miR-4434, hsa-miR-4435, hsa-miR-4436b-3p, hsa-miR-4438, hsa-miR-4441, hsa-miR-4447, hsa-miR-4448, hsa-miR-4450, hsa-miR-4453, hsa-miR-4455, hsa-miR-4457, hsa-miR-4458, hsa-miR-4465, hsa-miR-4468, hsa-miR-4469, hsa-miR-4472, hsa-miR-4475, hsa-miR-4476, hsa-miR-4477b, hsa-miR-4478, hsa-miR-4481, hsa-miR-4483, hsa-miR-4484,
hsa-miR-4485-5p, hsa-miR-4486, hsa-miR-4491, hsa-miR-4492, hsa-miR-4494, hsa-miR-4496, hsa-miR-4498, hsa-miR-4499, hsa-miR-449a, hsa-miR-449b-3p, hsa-miR-449b-5p, hsa-miR-449c-3p, hsa-miR-4500, hsa-miR-4502, hsa-miR-4507, hsa-miR-450a-1-3p, hsa-miR-4510, hsa-miR-4512, hsa-miR-4516, hsa-miR-4519, hsa-miR-451a, hsa-miR-451b, hsa-miR-452-3p, hsa-miR-4524a-3p, hsa-miR-4524a-5p,
hsa-miR-4524b-3p, hsa-miR-4524b-5p, hsa-miR-4525, hsa-miR-4527, hsa-miR-4529-5p, hsa-miR-4530, hsa-miR-4531, hsa-miR-4533, hsa-miR-4536-5p, hsa-miR-4537, hsa-miR-4538, hsa-miR-454-3p, hsa-miR-454-5p, hsa-miR-455-3p, hsa-miR-455-5p, hsa-miR-4632-5p, hsa-miR-4637, hsa-miR-4638-3p, hsa-miR-4638-5p, hsa-miR-4639-3p, hsa-miR-4642, hsa-miR-4643, hsa-miR-4644, hsa-miR-4645-3p, hsa-miR-4645-5p,
hsa-miR-4646-5p, hsa-miR-4647, hsa-miR-4648, hsa-miR-4649-3p, hsa-miR-4652-5p, hsa-miR-4653-5p, hsa-miR-4654, hsa-miR-4656, hsa-miR-4657, hsa-miR-4659a-3p, hsa-miR-4659a-5p, hsa-miR-4659b-3p, hsa-miR-4659b-5p, hsa-miR-466, hsa-miR-4662a-3p, hsa-miR-4662a-5p, hsa-miR-4662b, hsa-miR-4665-5p, hsa-miR-4666a-3p, hsa-miR-4666b, hsa-miR-4667-5p, hsa-miR-4668-3p, hsa-miR-4668-5p, hsa-miR-4671-3p, hsa-miR-4671-5p,
hsa-miR-4673, hsa-miR-4675, hsa-miR-4677-3p, hsa-miR-4677-5p, hsa-miR-4678, hsa-miR-4680-3p, hsa-miR-4682, hsa-miR-4684-5p, hsa-miR-4685-5p, hsa-miR-4687-5p, hsa-miR-4689, hsa-miR-4690-5p, hsa-miR-4694-3p, hsa-miR-4695-5p, hsa-miR-4696, hsa-miR-4698, hsa-miR-4699-5p, hsa-miR-4700-3p, hsa-miR-4700-5p, hsa-miR-4701-5p, hsa-miR-4704-3p, hsa-miR-4707-3p, hsa-miR-4707-5p, hsa-miR-4709-3p, hsa-miR-4709-5p,
hsa-miR-4710, hsa-miR-4714-5p, hsa-miR-4715-3p, hsa-miR-4716-3p, hsa-miR-4717-3p, hsa-miR-4720-3p, hsa-miR-4720-5p, hsa-miR-4722-3p, hsa-miR-4722-5p, hsa-miR-4723-5p, hsa-miR-4724-5p, hsa-miR-4725-3p, hsa-miR-4726-3p, hsa-miR-4728-5p, hsa-miR-4731-5p, hsa-miR-4732-3p, hsa-miR-4736, hsa-miR-4738-3p, hsa-miR-4739, hsa-miR-4740-3p, hsa-miR-4741, hsa-miR-4742-3p, hsa-miR-4742-5p, hsa-miR-4745-5p, hsa-miR-4747-5p,
hsa-miR-4749-3p, hsa-miR-4750-3p, hsa-miR-4752, hsa-miR-4753-3p, hsa-miR-4753-5p, hsa-miR-4755-3p, hsa-miR-4756-5p, hsa-miR-4757-3p, hsa-miR-4760-3p, hsa-miR-4761-5p, hsa-miR-4763-5p, hsa-miR-4766-5p, hsa-miR-4768-3p, hsa-miR-4768-5p, hsa-miR-4769-3p, hsa-miR-4769-5p, hsa-miR-4772-3p, hsa-miR-4773, hsa-miR-4775, hsa-miR-4776-3p, hsa-miR-4777-5p, hsa-miR-4778-3p, hsa-miR-4778-5p, hsa-miR-4779, hsa-miR-4782-5p,
hsa-miR-4784, hsa-miR-4786-3p, hsa-miR-4786-5p, hsa-miR-4789-3p, hsa-miR-4789-5p, hsa-miR-4793-3p, hsa-miR-4793-5p, hsa-miR-4794, hsa-miR-4795-5p, hsa-miR-4797-3p, hsa-miR-4797-5p, hsa-miR-4799-3p, hsa-miR-4799-5p, hsa-miR-4804-3p, hsa-miR-4804-5p, hsa-miR-483-3p, hsa-miR-483-5p, hsa-miR-484, hsa-miR-485-3p, hsa-miR-485-5p, hsa-miR-486-3p, hsa-miR-487a-3p, hsa-miR-487a-5p, hsa-miR-487b-5p, hsa-miR-488-3p,
hsa-miR-488-5p, hsa-miR-490-3p, hsa-miR-490-5p, hsa-miR-491-5p, hsa-miR-494-3p, hsa-miR-495-3p, hsa-miR-496, hsa-miR-497-3p, hsa-miR-497-5p, hsa-miR-498-5p, hsa-miR-499a-3p, hsa-miR-499a-5p, hsa-miR-499b-3p, hsa-miR-5000-5p, hsa-miR-5001-3p, hsa-miR-5001-5p, hsa-miR-5002-5p, hsa-miR-5004-5p, hsa-miR-5006-5p, hsa-miR-5007-3p, hsa-miR-5007-5p, hsa-miR-500a-3p, hsa-miR-500a-5p, hsa-miR-500b-3p, hsa-miR-501-5p,
hsa-miR-5010-3p, hsa-miR-5010-5p, hsa-miR-5011-5p, hsa-miR-503-5p, hsa-miR-505-3p, hsa-miR-508-5p, hsa-miR-5088-5p, hsa-miR-5089-3p, hsa-miR-5089-5p, hsa-miR-5093, hsa-miR-511-3p, hsa-miR-513a-3p, hsa-miR-513a-5p, hsa-miR-513b-5p, hsa-miR-513c-3p, hsa-miR-514a-5p, hsa-miR-515-5p, hsa-miR-516b-5p, hsa-miR-5186, hsa-miR-5189-5p, hsa-miR-518a-3p, hsa-miR-518b, hsa-miR-518c-3p, hsa-miR-518c-5p, hsa-miR-518d-3p,
hsa-miR-518d-5p, hsa-miR-518e-5p, hsa-miR-518f-3p, hsa-miR-518f-5p, hsa-miR-5190, hsa-miR-5194, hsa-miR-5195-5p, hsa-miR-5196-3p, hsa-miR-5196-5p, hsa-miR-5197-3p, hsa-miR-5197-5p, hsa-miR-519a-3p, hsa-miR-519a-5p, hsa-miR-519b-3p, hsa-miR-519b-5p, hsa-miR-519c-3p, hsa-miR-519c-5p, hsa-miR-519d-3p, hsa-miR-519e-5p, hsa-miR-520a-3p, hsa-miR-520b-3p, hsa-miR-520c-3p, hsa-miR-520c-5p, hsa-miR-520d-3p, hsa-miR-520d-5p,
hsa-miR-520e-3p, hsa-miR-520f-5p, hsa-miR-520g-3p, hsa-miR-520h, hsa-miR-521, hsa-miR-522-3p, hsa-miR-522-5p, hsa-miR-523-5p, hsa-miR-524-3p, hsa-miR-524-5p, hsa-miR-525-3p, hsa-miR-526a-5p, hsa-miR-526b-3p, hsa-miR-526b-5p, hsa-miR-532-3p, hsa-miR-532-5p, hsa-miR-539-3p, hsa-miR-539-5p, hsa-miR-541-5p, hsa-miR-542-3p, hsa-miR-542-5p, hsa-miR-544a, hsa-miR-545-3p, hsa-miR-548a-3p, hsa-miR-548a-5p,
hsa-miR-548ab, hsa-miR-548ac, hsa-miR-548ad-5p, hsa-miR-548ae-3p, hsa-miR-548ae-5p, hsa-miR-548ag, hsa-miR-548ah-3p, hsa-miR-548ah-5p, hsa-miR-548ai, hsa-miR-548aj-3p, hsa-miR-548aj-5p, hsa-miR-548ak, hsa-miR-548am-3p, hsa-miR-548am-5p, hsa-miR-548an, hsa-miR-548ao-5p, hsa-miR-548ap-5p, hsa-miR-548aq-3p, hsa-miR-548aq-5p, hsa-miR-548ar-3p, hsa-miR-548ar-5p, hsa-miR-548as-5p, hsa-miR-548au-3p, hsa-miR-548au-5p, hsa-miR-548av-3p,
hsa-miR-548av-5p, hsa-miR-548aw, hsa-miR-548ax, hsa-miR-548ay-5p, hsa-miR-548az-3p, hsa-miR-548az-5p, hsa-miR-548b-5p, hsa-miR-548ba, hsa-miR-548bb-3p, hsa-miR-548bb-5p, hsa-miR-548c-3p, hsa-miR-548c-5p, hsa-miR-548d-3p, hsa-miR-548d-5p, hsa-miR-548e-3p, hsa-miR-548e-5p, hsa-miR-548f-3p, hsa-miR-548f-5p, hsa-miR-548g-3p, hsa-miR-548g-5p, hsa-miR-548h-3p, hsa-miR-548h-5p, hsa-miR-548i, hsa-miR-548j-3p, hsa-miR-548j-5p,
hsa-miR-548k, hsa-miR-548l, hsa-miR-548m, hsa-miR-548n, hsa-miR-548o-5p, hsa-miR-548p, hsa-miR-548s, hsa-miR-548t-5p, hsa-miR-548v, hsa-miR-548w, hsa-miR-548x-3p, hsa-miR-548x-5p, hsa-miR-548y, hsa-miR-548z, hsa-miR-551b-5p, hsa-miR-552-3p, hsa-miR-552-5p, hsa-miR-5571-5p, hsa-miR-5579-3p, hsa-miR-5580-5p, hsa-miR-5581-3p, hsa-miR-5582-3p, hsa-miR-5583-3p, hsa-miR-5584-3p, hsa-miR-5584-5p,
hsa-miR-5585-5p, hsa-miR-5586-3p, hsa-miR-5588-3p, hsa-miR-5588-5p, hsa-miR-5589-5p, hsa-miR-559, hsa-miR-5590-3p, hsa-miR-5590-5p, hsa-miR-5591-3p, hsa-miR-5591-5p, hsa-miR-561-3p, hsa-miR-564, hsa-miR-567, hsa-miR-5680, hsa-miR-5681a, hsa-miR-5683, hsa-miR-5687, hsa-miR-5688, hsa-miR-5692a, hsa-miR-5692b, hsa-miR-5692c, hsa-miR-5693, hsa-miR-5696, hsa-miR-5697, hsa-miR-5698,
hsa-miR-570-5p, hsa-miR-5701, hsa-miR-5703, hsa-miR-5706, hsa-miR-573, hsa-miR-576-3p, hsa-miR-577, hsa-miR-579-3p, hsa-miR-580-3p, hsa-miR-580-5p, hsa-miR-581, hsa-miR-582-5p, hsa-miR-583, hsa-miR-588, hsa-miR-589-5p, hsa-miR-590-3p, hsa-miR-590-5p, hsa-miR-592, hsa-miR-593-3p, hsa-miR-596, hsa-miR-597-5p, hsa-miR-598-3p, hsa-miR-599, hsa-miR-603, hsa-miR-605-3p,
hsa-miR-605-5p, hsa-miR-606, hsa-miR-607, hsa-miR-6070, hsa-miR-6072, hsa-miR-6073, hsa-miR-6074, hsa-miR-6076, hsa-miR-6077, hsa-miR-6080, hsa-miR-6081, hsa-miR-6083, hsa-miR-6085, hsa-miR-6086, hsa-miR-6089, hsa-miR-6090, hsa-miR-612, hsa-miR-6124, hsa-miR-6125, hsa-miR-6127, hsa-miR-6129, hsa-miR-613, hsa-miR-6130, hsa-miR-6131, hsa-miR-6133,
hsa-miR-6134, hsa-miR-615-3p, hsa-miR-616-5p, hsa-miR-618, hsa-miR-619-5p, hsa-miR-624-3p, hsa-miR-624-5p, hsa-miR-625-3p, hsa-miR-625-5p, hsa-miR-626, hsa-miR-627-3p, hsa-miR-629-3p, hsa-miR-635, hsa-miR-637, hsa-miR-638, hsa-miR-640, hsa-miR-641, hsa-miR-642a-3p, hsa-miR-642b-3p, hsa-miR-642b-5p, hsa-miR-644a, hsa-miR-646, hsa-miR-648, hsa-miR-649, hsa-miR-6499-3p,
hsa-miR-650, hsa-miR-6500-3p, hsa-miR-6501-3p, hsa-miR-6501-5p, hsa-miR-6502-3p, hsa-miR-6503-3p, hsa-miR-6503-5p, hsa-miR-6504-3p, hsa-miR-6506-5p, hsa-miR-6507-5p, hsa-miR-6508-5p, hsa-miR-651-3p, hsa-miR-6511a-3p, hsa-miR-6511a-5p, hsa-miR-6511b-3p, hsa-miR-6511b-5p, hsa-miR-6512-3p, hsa-miR-6513-5p, hsa-miR-6514-3p, hsa-miR-6515-3p, hsa-miR-6516-3p, hsa-miR-6516-5p, hsa-miR-652-3p, hsa-miR-653-3p, hsa-miR-654-3p,
hsa-miR-655-3p, hsa-miR-658, hsa-miR-660-5p, hsa-miR-661, hsa-miR-662, hsa-miR-663b, hsa-miR-664a-3p, hsa-miR-664a-5p, hsa-miR-664b-3p, hsa-miR-665, hsa-miR-668-3p, hsa-miR-670-5p, hsa-miR-671-5p, hsa-miR-6715a-3p, hsa-miR-6715b-3p, hsa-miR-6716-5p, hsa-miR-6720-5p, hsa-miR-6721-5p, hsa-miR-6722-3p, hsa-miR-6726-5p, hsa-miR-6727-3p, hsa-miR-6728-3p, hsa-miR-6730-5p, hsa-miR-6732-3p, hsa-miR-6732-5p,
hsa-miR-6733-3p, hsa-miR-6733-5p, hsa-miR-6734-3p, hsa-miR-6734-5p, hsa-miR-6735-5p, hsa-miR-6736-3p, hsa-miR-6738-5p, hsa-miR-6739-3p, hsa-miR-6739-5p, hsa-miR-6741-3p, hsa-miR-6742-3p, hsa-miR-6742-5p, hsa-miR-6745, hsa-miR-6747-3p, hsa-miR-6747-5p, hsa-miR-6748-5p, hsa-miR-6749-3p, hsa-miR-6750-3p, hsa-miR-6750-5p, hsa-miR-6751-3p, hsa-miR-6752-5p, hsa-miR-6753-3p, hsa-miR-6754-3p, hsa-miR-6754-5p, hsa-miR-6756-3p,
hsa-miR-6756-5p, hsa-miR-6757-3p, hsa-miR-6759-3p, hsa-miR-676-5p, hsa-miR-6760-3p, hsa-miR-6760-5p, hsa-miR-6762-3p, hsa-miR-6762-5p, hsa-miR-6763-5p, hsa-miR-6764-3p, hsa-miR-6764-5p, hsa-miR-6765-3p, hsa-miR-6766-5p, hsa-miR-6767-3p, hsa-miR-6768-3p, hsa-miR-6768-5p, hsa-miR-6769a-3p, hsa-miR-6769a-5p, hsa-miR-6769b-5p, hsa-miR-6770-5p, hsa-miR-6771-3p, hsa-miR-6772-3p, hsa-miR-6772-5p, hsa-miR-6774-5p, hsa-miR-6776-5p,
hsa-miR-6777-3p, hsa-miR-6777-5p, hsa-miR-6778-3p, hsa-miR-6778-5p, hsa-miR-6779-3p, hsa-miR-6779-5p, hsa-miR-6780a-5p, hsa-miR-6780b-3p, hsa-miR-6780b-5p, hsa-miR-6781-3p, hsa-miR-6781-5p, hsa-miR-6782-5p, hsa-miR-6783-3p, hsa-miR-6783-5p, hsa-miR-6784-3p, hsa-miR-6785-5p, hsa-miR-6787-3p, hsa-miR-6788-5p, hsa-miR-6789-3p, hsa-miR-6789-5p, hsa-miR-6790-3p, hsa-miR-6791-5p, hsa-miR-6793-3p, hsa-miR-6794-3p, hsa-miR-6794-5p,
hsa-miR-6795-5p, hsa-miR-6796-5p, hsa-miR-6797-3p, hsa-miR-6797-5p, hsa-miR-6798-5p, hsa-miR-6799-5p, hsa-miR-6800-5p, hsa-miR-6801-3p, hsa-miR-6801-5p, hsa-miR-6802-3p, hsa-miR-6804-5p, hsa-miR-6807-5p, hsa-miR-6808-5p, hsa-miR-6809-3p, hsa-miR-6809-5p, hsa-miR-6810-3p, hsa-miR-6810-5p, hsa-miR-6811-3p, hsa-miR-6811-5p, hsa-miR-6813-5p, hsa-miR-6815-3p, hsa-miR-6815-5p, hsa-miR-6817-3p, hsa-miR-6817-5p, hsa-miR-6818-5p,
hsa-miR-6820-3p, hsa-miR-6821-3p, hsa-miR-6822-5p, hsa-miR-6824-3p, hsa-miR-6824-5p, hsa-miR-6825-5p, hsa-miR-6826-5p, hsa-miR-6827-3p, hsa-miR-6827-5p, hsa-miR-6829-5p, hsa-miR-6831-3p, hsa-miR-6831-5p, hsa-miR-6832-3p, hsa-miR-6832-5p, hsa-miR-6833-3p, hsa-miR-6833-5p, hsa-miR-6834-5p, hsa-miR-6835-3p, hsa-miR-6837-3p, hsa-miR-6837-5p, hsa-miR-6838-5p, hsa-miR-6839-3p, hsa-miR-6839-5p, hsa-miR-6840-3p, hsa-miR-6842-5p,
hsa-miR-6843-3p, hsa-miR-6845-3p, hsa-miR-6845-5p, hsa-miR-6846-3p, hsa-miR-6847-3p, hsa-miR-6847-5p, hsa-miR-6848-3p, hsa-miR-6849-3p, hsa-miR-6849-5p, hsa-miR-6850-3p, hsa-miR-6851-5p, hsa-miR-6852-5p, hsa-miR-6853-3p, hsa-miR-6855-5p, hsa-miR-6856-3p, hsa-miR-6858-5p, hsa-miR-6859-3p, hsa-miR-6859-5p, hsa-miR-6860, hsa-miR-6861-5p, hsa-miR-6862-3p, hsa-miR-6864-3p, hsa-miR-6865-5p, hsa-miR-6866-3p, hsa-miR-6867-5p,
hsa-miR-6868-3p, hsa-miR-6868-5p, hsa-miR-6870-3p, hsa-miR-6870-5p, hsa-miR-6871-3p, hsa-miR-6871-5p, hsa-miR-6872-3p, hsa-miR-6873-3p, hsa-miR-6873-5p, hsa-miR-6874-3p, hsa-miR-6875-3p, hsa-miR-6875-5p, hsa-miR-6876-3p, hsa-miR-6876-5p, hsa-miR-6878-5p, hsa-miR-6879-5p, hsa-miR-6880-5p, hsa-miR-6881-3p, hsa-miR-6883-3p, hsa-miR-6883-5p, hsa-miR-6884-5p, hsa-miR-6885-5p, hsa-miR-6886-5p, hsa-miR-6887-5p, hsa-miR-6888-3p,
hsa-miR-6888-5p, hsa-miR-6889-5p, hsa-miR-6890-3p, hsa-miR-6890-5p, hsa-miR-6891-3p, hsa-miR-6891-5p, hsa-miR-6893-5p, hsa-miR-6894-3p, hsa-miR-6895-3p, hsa-miR-6895-5p, hsa-miR-7-1-3p, hsa-miR-7-2-3p, hsa-miR-7-5p, hsa-miR-708-5p, hsa-miR-7106-5p, hsa-miR-7107-3p, hsa-miR-7108-5p, hsa-miR-7109-5p, hsa-miR-711, hsa-miR-7110-3p, hsa-miR-7110-5p, hsa-miR-7111-5p, hsa-miR-7113-3p, hsa-miR-7113-5p, hsa-miR-7114-3p,
hsa-miR-7114-5p, hsa-miR-7151-3p, hsa-miR-7152-5p, hsa-miR-7155-5p, hsa-miR-7156-5p, hsa-miR-7157-5p, hsa-miR-7158-5p, hsa-miR-7160-3p, hsa-miR-7160-5p, hsa-miR-7161-3p, hsa-miR-744-3p, hsa-miR-744-5p, hsa-miR-7515, hsa-miR-759, hsa-miR-760, hsa-miR-762, hsa-miR-764, hsa-miR-765, hsa-miR-766-3p, hsa-miR-766-5p, hsa-miR-767-3p, hsa-miR-769-3p, hsa-miR-769-5p, hsa-miR-7702, hsa-miR-7703,
hsa-miR-7843-5p, hsa-miR-7845-5p, hsa-miR-7847-3p, hsa-miR-7849-3p, hsa-miR-7851-3p, hsa-miR-7854-3p, hsa-miR-7856-5p, hsa-miR-7977, hsa-miR-802, hsa-miR-8052, hsa-miR-8054, hsa-miR-8055, hsa-miR-8065, hsa-miR-8066, hsa-miR-8067, hsa-miR-8071, hsa-miR-8073, hsa-miR-8081, hsa-miR-8083, hsa-miR-8086, hsa-miR-8087, hsa-miR-8089, hsa-miR-8485, hsa-miR-873-5p, hsa-miR-874-3p,
hsa-miR-874-5p, hsa-miR-876-3p, hsa-miR-877-3p, hsa-miR-885-3p, hsa-miR-887-5p, hsa-miR-9-5p, hsa-miR-920, hsa-miR-921, hsa-miR-922, hsa-miR-924, hsa-miR-92a-3p, hsa-miR-92b-3p, hsa-miR-92b-5p, hsa-miR-93-3p, hsa-miR-93-5p, hsa-miR-938, hsa-miR-939-3p, hsa-miR-939-5p, hsa-miR-940, hsa-miR-942-5p, hsa-miR-944, hsa-miR-95-5p, hsa-miR-9500, hsa-miR-96-3p, hsa-miR-96-5p,
hsa-miR-98-3p, hsa-miR-98-5p, hsa-miR-99a-5p, hsa-miR-99b-3p

microRNA set: protein import into nucleus (GO:0006606)
